ZFP3 (ZFP3 zinc finger protein)
Homo sapiens, ChEA3 tissue library, cervix

Content: genes co-expressed with the factor in samples of this tissue

Co-expressed genes (300):
RP1-181J22.1, WBP4, GBP3, APOBEC3A, GBP5, CYRIA, IL2RA, RP11-209M4.1, IRAK4, RPL3P7, GBP1, EPSTI1, RPS15AP5, TRIM22, TLR1, CALHM6, RPL21P116, ZNF630, NHSL2, IDO1, RP11-365F18.3, GBP2, ELMOD1, C4orf33, PARP11,
ARHGAP25, UBE2L6, STAT4, TNFSF10, AC009961.2, STK17B, VMO1, ANKRD22, KLHL28, AP000281.1, RCBTB2, RP11-248J23.5, LYZ, PSME2P2, SFT2D1, AOC4P, RP4-756H11.5, PLCL1, RPS18P13, LAP3, SNAP23, STX7, TREML4, SCML4, DYNLT1,
VAMP5, RP11-448G4.2, LPAR6, ASGR2, PID1, UTY, ANGPT4, ZNF626, FCGR2B, F13A1, RPL21P42, RNASE2, DSE, ZNF962P, CD69, LILRA1, APOBEC3G, LURAP1, QTMAN, AC105342.1, CMTM6, MRLN, POU5F1, CDC26, DPH3,
CXCL10, CASP1, RP11-568J23.1, N4BP2L1, CD300LF, EAF2, LILRB2, ZNF583, GIMAP6, DHRS9, GLIPR2, ERO1B, HLA-DOA, CXCL9, ARLN, STX12, MAP3K7CL, LILRA3, HLA-DRA, CD209, EAPP, CLIC2, WI2-1896O14.1, GBP4, RP11-360D2.2,
RP11-266I3.1, CD86, ATP10A, DAPP1, LMBRD1, MEFV, ZNF10, GPR132, RSU1, B2M, MYL12A, RPS18P6, GNG10, PDCL3, MED4, DEFB1, TXNP4, TASL, BHMT2, RP11-313E4.1, TPMT, RPS27AP3, AC007906.1, RPL6P2, BATF,
LILRB1, HLA-DPB1, CTC-539A10.7, MS4A4A, SPESP1, SRGN, IQGAP2, SIRPA, ZNF334, RGS2, CLEC4A, GK, GPR12, LAMP2, NMI, SHOC2, CALCRL, SAMD9L, HSD17B11, PPIL4, AC092155.1, TMSB4X, GTF2H5, TNFSF13B, ADA2,
MMP12, MTMR8, CERKL, RPL21P11, LDLRAD1, LILRA5, DNAJC15, GVINP1, MDH1B, GLIPR1, RP11-231P20.2, SERPINB9, PRR27, CD48, IFNGR1, RP11-466F5.3, KMT2E, RP4-576H24.2, CMTM7, KLRF1, TMSB4Y, MNDA, HPGD, CMKLR1, CCL8,
RGS1, COXFA4L3, DNASE1L3, LYL1, TMEM71, PCDHGB8P, CPQ, DUSP22, HAVCR2, BCAP29, BIRC3, Z97634.3, ARSK, TCN2, NRG1, EVI2A, NCF1B, S100Z, DNAJB6, PTMAP8, MINAR2, RPL23AP59, ASCL2, SDCBP, FGL2,
MRPL33, MAP3K13, TAX1BP1, ELF1, HLA-F, ZNF93, TLE4, RP2, GNG2, PTPRC, B3GNT6, CLEC12B, QPCT, PLSCR1, USP9YP3, ZKSCAN7, RGL1, BTLA, RPL21P4, RP1-273G13.1, RAP1A, CHN2, GCH1, PRSS55, STAP1,
CYP4F8, RP11-157G21.2, AC020983.5, RGS18, MAFB, TDRD6, CCL18, CASS4, CA2, CARD16, LACC1, TMEM176A, FCER1A, SLAMF1, ANKRD44, EREG, RP11-331G2.6, LYVE1, TMEM50A, AMZ2P1, DIRAS2, EEF1A1P17, ABRACL, MR1, CEACAM3,
YPEL5, ZNF25, SDS, HMGN1P10, SNX16, HLA-DOB, MRPS33, AGBL4, FAR2, CD53, ZNF277, RPL21P126, CEP85L, KRABD5, IRAG2, ZNF662, PDLIM1P4, UBE2B, CD38, G0S2, HMSD, FABP5, LCP1, SATB1, SEC62,
NPC2, MS4A6A, SLC9A4, TXN, ATP6V1G1, CPA6, SGK3, UBE2D1, PTMAP2, PSMD10P2, CPPED1, BTNL9, NAMPTP1, PSME2, ARAP2, CNGA1, OSM, PDE6B, UBE2W, TMEM35B, TMEM17, PLAAT4, SLC8A1, NAMPT, CASP5
